# SWI/SNF complex (GO:0016514)

Organism: Mus musculus
Source: miEAA, GO Annotations indirect mature

microRNAs (69):
- mmu-let-7b-5p
- mmu-miR-466l-5p
- mmu-miR-15b-5p
- mmu-miR-3093-5p
- mmu-miR-1187
- mmu-miR-466i-5p
- mmu-miR-466a-5p
- mmu-miR-362-3p
- mmu-miR-329-3p
- mmu-miR-743a-3p
- mmu-miR-466d-3p
- mmu-miR-17-5p
- mmu-miR-466e-3p
- mmu-miR-466d-5p
- mmu-miR-19b-3p
- mmu-miR-374b-5p
- mmu-miR-223-3p
- mmu-miR-690
- mmu-miR-297b-3p
- mmu-miR-346-5p
- mmu-miR-322-5p
- mmu-miR-511-3p
- mmu-miR-7b-5p
- mmu-miR-466i-3p
- mmu-miR-16-5p
- mmu-miR-466n-3p
- mmu-miR-34b-5p
- mmu-miR-1198-5p
- mmu-miR-124-3p
- mmu-miR-466a-3p
- mmu-miR-497a-5p
- mmu-miR-466k
- mmu-miR-377-3p
- mmu-miR-34a-5p
- mmu-miR-466p-5p
- mmu-miR-758-3p
- mmu-miR-1a-3p
- mmu-miR-335-3p
- mmu-miR-195a-5p
- mmu-miR-297a-5p
- mmu-miR-466f-3p
- mmu-miR-546
- mmu-miR-206-3p
- mmu-miR-743b-3p
- mmu-miR-543-3p
- mmu-miR-181b-5p
- mmu-miR-26a-5p
- mmu-miR-425-5p
- mmu-miR-136-5p
- mmu-miR-362-5p
- mmu-miR-467f
- mmu-miR-1907
- mmu-miR-3102-3p
- mmu-miR-122-5p
- mmu-miR-33-5p
- mmu-miR-129-5p
- mmu-miR-324-3p
- mmu-miR-340-5p
- mmu-miR-30e-5p
- mmu-miR-181c-5p
- mmu-miR-15a-5p
- mmu-miR-181d-5p
- mmu-miR-669m-3p
- mmu-miR-541-5p
- mmu-miR-181a-5p
- mmu-miR-467g
- mmu-miR-142a-3p
- mmu-miR-9-5p
- mmu-miR-466e-5p
